Organism: Mus musculus
Source: Alliance of Genome Resources disease annotations
Evidence codes: IEA electronic annotation

Associated genes (2):
- Lbp (lipopolysaccharide binding protein): marker via orthology, IEA based on Lbp (Rno)
- Sod3 (superoxide dismutase 3, extracellular): marker via orthology, IEA based on Sod3 (Rno)

Further genes annotated to more specific terms (4):
Brinp3, Ccl12, Ccl2, Ccr2

Disease: peri-implant disease
A periodontal disease affecting the structures surrounding and supporting dental implants.
Identifier: DOID:0070768
Parent terms: is a periodontal disease
Child terms with annotated genes: peri-implantitis (4)
